# SALL1 (spalt like transcription factor 1)

Organism: Homo sapiens
Source: ChEA3 tissue library, hematopoietic
Content: genes co-expressed with the factor in samples of this tissue

Co-expressed genes (300):
EVX1 SLCO2A1 PODXL DIO3 NKX1-2 SOX17 PRTG LIN28A RPRM CLDN6 OR7E101P MYL7 FBN2 KRT16P1 IRS4 KRT16P2 SHISA6 SP6 SFRP2 SP5 FTH1P2 KRT16P3 BAMBI NTS HAND1
OR5H5P ARHGAP40 ZIC3 KRT8 GJA1 LRRN1 APLNR BMP4 MATN3 LHX1 COL11A1 ITLN2 TENM3 COL26A1 FLRT3 SPRY4 PEG10 ACTC1 COL4A6 CCKBR FTH1P15 NES CST1 TBXT FREM2
CDX2 KRT18 HAPLN1 PITX2 SYTL5 CST2 ISM1 LYPD6 SHISA3 MAGEB17 GPRC5B GATA6 TEAD2 CACNA2D2 ANO4 GPR37 CFC1B LIN28B ALPK3 NLGN4X GATA4 TRABD2B CNTNAP2 CFC1 TUBB2B
CRIPTO CALCR RP11-359E7.3 VANGL2 ATP12A SLC39A2 RHOBTB3 ANKRD1 SIPA1L2 CST4 WLS CAMSAP3 CGNL1 RSPO2 GLI3 KB-1269D1.8 EFS HAS2 FBN3 IGF2BP1 SLC7A8 MYO3A RP11-40A7.2 BMP2 MSX2
VSTM2B GPC4 COL5A2 CDH2 FSCN1 GRP P3H2 RAB15 EMX1 FLT1 KLHL4 PRR9 AFDN GRID2 LAMA1 LEFTY2 RCOR2 DAB2IP ART5 MMP15 CER1 HCN4 FRAS1 DAG1 KRT8P36
LEFTY1 GSTA2 FBLN2 RBM24 ITGAV COL18A1 SMAD6 SOX9 FZD7 PWWP3B TEAD1 SEPTIN10 PRSS35 HEY2 AMOTL2 SERPINH1 PMP22 NUAK1 RSPO3 ADAMTS12 MAP1B FBXL7 FGF19 CYP26A1 KDR
COL4A1 ZIC2 FIGNL2 PCDHA12 PALM3 GSC MCHR1 KIF1A TNC CDH11 SLC7A3 GJA5 SALL3 NRK PCDH10 HSPB8 LGR4 NXPH2 KITLG PTPRU DSP OR7E103P OR7E105P EPHA2 RP11-746P2.3
SCD OLFM2 SMTNL2 COL5A1 SC5D SEMA6A BMPER ADORA1 ARHGEF16 ALG1L7P PCDHA11 FLNC FERMT2 SMARCA1 OR52A1 DLG5 EOMES ADGRL2 RP5-901A4.4 MDK OTX2 CLDN34 DISP3 PRIMA1 TMEM88
CD276 RP5-1155K23.4 IGSF3 EPS8L2 FGF10 ITGB1 SLC2A3 E2F6P1 DGKK TUBB2A IL17RD ZNF423 FIBIN L1TD1 NAP1L1P1 CAP2 EPPIN-WFDC6 LRIG3 PTPRG ST6GALNAC3 FBXO2 FAM184A RASSF10 ACE2 NRP2
PCDH7 CRABP2 TFAP2A POU5F1 CTD-2537I9.19 DMRTA2 SH3PXD2B RBPMS2 PCDHGB7 DOK4 PDPN NLGN2 DAB1 ADRA2C TRIM71 SP8 MYOCD CACNG7 ADAMTS19 KRT8P37 COL13A1 IGFBPL1 APP SMIM10L2B COL4A2
SGCG GPRIN2 TFAP2C PLCG1 UBE2SP1 FBLN1 GLRA4 MSANTD3-TMEFF1 SYT6 PCDHGC4 LDB2 DBN1 LGR5 PCDHB5 PERP CRB2 EFNA2 PTMS TNNC1 MEX3A ID4 MYH10 PACSIN3 PCGF2 PTPN21
PFN2 GPC6 TMEM229A FAM20A C2CD4C ARHGAP42 MARK1 VRTN MARCKSL1 RASL12 CDC42BPB RAB3B ENTREP1 NALF2 SLC6A6 LINGO1 TRPA1 PCDH1 EFNB2 BMP10 MACROH2A2 EPB41L2 TBX3 NCKAP1 SEPTIN11
